Disease: infantile hypertrophic cardiomyopathy due to MRPL44 deficiency
Species: Homo sapiens
Database: GenCC gene-disease validity submissions
Identifier: MONDO:0014162

Genes (1):
- MRPL44 (mitochondrial ribosomal protein L44): moderate (autosomal recessive, Ambry Genetics); strong (autosomal recessive, Labcorp Genetics (formerly Invitae)) PMID:2579748 PMID:23315540; supportive (autosomal recessive, Orphanet) PMID:23315540; strong (autosomal recessive, PanelApp Australia) PMID:23315540 PMID:25797485
